Gene set: Intracranial aneurysms multiple congenital anomaly
Species: Homo sapiens
Database: Enrichr library Rare Diseases AutoRIF ARCHS4 Predictions
Set type: genes associated with a disease
Resource: https://amp.pharm.mssm.edu/geneshot/

Genes (200):
ABCC1, SEPTIN9, HEG1, ADAM9, SCAF1, ACIN1, NOMO1, PVR, RAD23B, SNX33, SEC16A, LRP5, EPAS1, NAGLU, TLN1, ERF, EPB41L2, SELENON, CALR, CHPF2, PKD1P1, ABL1, TRRAP, PCNX3, COL5A2,
NOP9, MMP14, ATXN2L, CDC42EP1, PHRF1, CERS2, LAMP1, PLCB3, TMEM214, RUSF1, U2AF2, TM9SF4, DVL3, ANAPC2, SBF1, FLNB, NIBAN2, INPPL1, HTT, FLNA, UBR4, LRP1, BLTP2, ACTN4, NOMO2,
TBC1D9B, SPTBN1, FN1, CHPF, SLC39A14, UPF1, NPLOC4, NID1, DLST, TAOK2, DDB1, LAMB2, ARHGEF11, FKBP10, HDLBP, ITGB5, CIC, PRPF8, SLC4A2, MPRIP, DNM2, SRRM2, MOGS, PC, CNOT12,
SDF4, BAG6, ACTN1, GTF3C1, C4A, RP11-958N24.1, APLP2, PXDN, LAMB1, FAM168B, COL5A1, GCN1, TTYH3, TPCN1, KIF1C, RRBP1, MYO1C, LRRC59, PXDC1, PTK7, RPTOR, TSPAN9, TNS3, SLC39A7, LASP1,
OSMR, PLCG1, POFUT1, ARHGAP35, ITGB1, NUCB1, CARM1, TRIO, CRTAP, INTS1, CTNND1, EIF4G1, CLPTM1, TBC1D2B, HNRNPUL1, DYNC1H1, PLXND1, MAN1B1, ARFGAP1, ARHGEF17, VAV2, NOTCH2, H6PD, ATRN, CENPB,
SMG5, AKT1, PTBP1, GAA, DAG1, TMEM63B, TRIP12, GBF1, SKI, PLXNB2, PIEZO1, PTPN23, CTNNA1, APH1A, MEGF8, SLC38A10, ASXL1, INF2, ANKRD52, COL18A1, APP, KDM5C, NFE2L1, PDIA4, TIMP2,
ZDHHC5, GANAB, NACC1, NDST1, SLC12A4, KHSRP, PRRC2A, SH3PXD2A, MGAT4B, EVC, SEC61A1, LAMC1, SURF4, ANO6, GPR107, SZRD1, CD81, ATN1, FSTL1, HUWE1, NUMA1, BMP1, CDC42BPB, NCOR2, KHNYN,
SERPINH1, P4HB, MYH9, AP3D1, GALNT2, WDR1, SUPT6H, MRC2, A2M, PLOD1, POFUT2, MLEC, ZC3H7B, KIRREL1, TRAM2, PRRC2B, HYOU1, FURIN, CLUH, RAI1, SHC1, CYFIP1, MINK1, BCAR1, ALDH4A1
